# DNA damage response

Organism: Xenopus laevis
Source: Gene Ontology annotations
Aspect: biological process
Evidence codes: IDA direct assay; IEA electronic annotation; IMP mutant phenotype; ISS sequence or structural similarity

Any process that results in a change in state or activity of a cell (in terms of movement, secretion, enzyme production, gene expression, etc.) as a result of a stimulus indicating damage to its DNA from environmental insults or errors during metabolism.

Genes annotated directly (7):
- sprtn.S (SprT-like N-terminal domain S homeolog): acts upstream of or within, IDA PMID:35534579; IDA PMID:36608669; IEA; ISS
- traip.L (TRAF interacting protein L homeolog): acts upstream of or within, IDA PMID:30979826
- topbp1.L (DNA topoisomerase II binding protein 1 L homeolog): acts upstream of or within, IMP PMID:14525986; ISS
- pcna.S (proliferating cell nuclear antigen S homeolog): acts upstream of or within, IDA PMID:16949367
- dtl.L (denticleless E3 ubiquitin protein ligase homolog L homeolog): acts upstream of or within, ISS; IEA
- dtl.S (denticleless E3 ubiquitin protein ligase homolog S homeolog): acts upstream of or within, ISS; IEA
- mastl.L (microtubule associated serine/threonine kinase like L homeolog): acts upstream of or within, IDA PMID:20980823

Genes annotated directly: acts upstream of or within, ISS (37):
samhd1.L, psme4.L, ccnd1.L, nabp2.L, usp10.S, taok2.L, mcm9.L, rad51.S, dcph1.L, apc.L, mre11.L, rbm24.L, rad51.L, usp10.L, mcm8.L, rbm24.S, cenps.L, nabp2.S, fbxo31.L, chchd6.L, vcp.S, tp53.L, taok1.L, taok3.L, batf.L,
cip2a.L, rnf168.L, taok1.S, chchd6.S, bkgd.L, usp47.L, polb.S, fbxo31.S, macrod2.S, chek1.S, ube2t.S, nsmce1.L

Genes annotated directly: acts upstream of or within, IEA (26):
- alkbh7.L (alkB homolog 7 L homeolog)
- atm.L (ATM serine/threonine kinase L homeolog)
- brat1.L (BRCA1-associated ATM activator 1 L homeolog)
- brca1.L (breast cancer 1 L homeolog)
- cul4a.L (cullin 4A L homeolog)
- cul4a.S (cullin 4A S homeolog)
- gcna.L (germ cell nuclear acidic peptidase L homeolog)
- helb.L (helicase (DNA) B L homeolog)
- hpf1.L (histone PARylation factor 1 L homeolog)
- kin.S (Kin17 DNA and RNA binding protein S homeolog)
- mbd4.L (methyl-CpG binding domain 4, DNA glycosylase L homeolog)
- msh6.L (mutS homolog 6 L homeolog)
- nbn.L (nibrin L homeolog)
- paxip1.L (PAX interacting protein 1 L homeolog)
- paxip1.S (PAX interacting protein 1 S homeolog)
- pclaf.L (PCNA clamp associated factor L homeolog)
- pidd1.L (p53-induced death domain protein 1 L homeolog)
- pms2.L (PMS1 homolog 2, mismatch repair system component L homeolog)
- pnkp.S (polynucleotide kinase 3'-phosphatase S homeolog)
- poli.S (polymerase (DNA directed) iota S homeolog)
- rev1.L (REV1, DNA directed polymerase L homeolog)
- rev1.S (REV1, DNA directed polymerase S homeolog)
- rev3l.L (REV3 like, DNA directed polymerase zeta catalytic subunit L homeolog)
- rev3l.S (REV3 like, DNA directed polymerase zeta catalytic subunit S homeolog)
- tipin.L (timeless interacting protein L homeolog)
- tipin.S (timeless interacting protein S homeolog)

Genes annotated directly: acts upstream of or within, IEA; ISS (5):
- rnf8.S (ring finger protein 8, E3 ubiquitin protein ligase S homeolog)
- inip.S (INTS3 and NABP interacting protein S homeolog)
- rnf8.L (ring finger protein 8, E3 ubiquitin protein ligase L homeolog)
- pclaf.S (PCNA clamp associated factor S homeolog)
- hmces.L (5-hydroxymethylcytosine binding, ES cell specific L homeolog)

Further genes annotated to more specific terms (193):
lig3.L, fignl1.L, wrn.L, dclre1a.L, aptx.L, eme1.L, babam2.L, terf2.L, pole.L, prkdc.L, rad17.L, fan1.L, atrip.L, lig1.L, rfc3.L, alkbh3.L, mpg.L, faap100.L, blm.S, ercc4.L, brca2.L, xrcc6.L, rtel1.L, topors.S, parp3.L,
recql5.L, cry-dash.L, ddx1.L, eepd1.L, ctps1.L, fanca.L, fmr1.S, rdm1.L, rhno1.S, rad51d.L, mutyh.L, gtf2h1.L, kmt5b.S, ung.L, mms19.L, cdca5.S, tdp2.S, msh5.L, pms1.S, XB5765667.L, chek1.L, dna2.S, blm.L, cep63.L, clspn.S,
fancd2.L, fen1.S, nme3.S, brcc3.L, parp1.L, xrcc1.L, tdg.S, rfwd3.L, ino80.L, rad50.S, poll.L, gtf2h3.L, ctps1.S, eif2ak4.L, kdm1a.L, rad9a.L, terf2.S, apex1.L, rad23b.L, atr.L, rnf168.S, phr.L, msh2.L, rpa3.S, mnat1.L,
rnaseh2a.L, kmt5c.L, ercc6.L, gtf2h2.S, cdca5.L, ercc8.S, xpa.L, faap24.L, slx1a.L, fancm.L, parp2.S, chek2.L, smug1.L, donson.L, hic2.S, fmr1.L, sfr1.L, apex1.S, ercc1.L, mgme1.S, spata22.L, rad50.L, ercc2.L, mgme1.L, sirt7.L,
ercc5.L, mlh1.S, polk.L, fancl.L, dntt.L, rad52.S, fto.L, pola1.S, pif1.L, ogg1.L, atrip.S, hic1.L, dmap1.L, gtf2h4.S, palb2.L, nsmce4a.S, neil2.L, exo1.S, dclre1b.L, supt16h.L, polq.L, trex2.S, rfc1.L, fancc.L, crip1.L,
babam1.L, kmt5b.L, mbtd1.L, hus1.L, xrcc5.L, rbbp8.L, fanci.L, xpc.L, abraxas1.S, nsmce2.L, apex2.L, tdp1.L, rpa1.L, uvrag.S, msh3.L, xrcc3.L, fen1.L, gtf2h1.S, smchd1.L, bag6.S, rad1.L, rad9b.L, mad2l2.S, lig4.L, primpol.L,
nhej1.S, topors.L, npm1.S, nme3.L, neil3.L, wrnip1.L, recql.L, slx4.L, smc5.S, fancg.S, rad51c.L, mms22l.L, mlh3.L, ddb2.L, rfwd3.S, xrcc4.L, aplf.L, fancf.L, mus81.L, rad23b.S, alkbh2.L, hells.L, crip1.S, bag6.L, rpa3.L,
nsmce4a.L, eme2.L, gtf2h5.L, uvrag.L, polh.S, parp2.L, rnf138.S, csnk2a1.S, polm.S, rpa2.S, tp53bp1.L, hic2.L, rpa2.L, dmc1.L, plk1.S, zfyve26.L, ercc3.L, xndc1n.L

Identifier: GO:0006974
Synonyms: cellular DNA damage response; cellular response to DNA damage stimulus; response to genotoxic stress
Parent terms: is a cellular response to stress
Child terms with annotated genes: DNA repair (198); DNA damage tolerance (11); intrinsic apoptotic signaling pathway in response to DNA damage (10); signal transduction in response to DNA damage (38); telomere maintenance in response to DNA damage (4); DNA repair-dependent chromatin remodeling (9)
